Gene list: MP_INCREASED_GLUTAMINE_LEVEL
Species: Mus musculus
Database: MSigDB 2026.2.Mm, Mammalian Phenotype Ontology
Description: increase in the amount of glutamine, a non-essential alpha-amino acid synthesized from glutamate and ammonia that may become conditionally essential in hypercatabolic states
Exact source: MP:0030706

Members (10):
- Asl (argininosuccinate lyase)
- Clcn5 (chloride channel, voltage-sensitive 5)
- Dao (D-amino acid oxidase)
- Dclk3 (doublecortin-like kinase 3)
- Gls2 (glutaminase 2 (liver, mitochondrial))
- Otc (ornithine transcarbamylase)
- Slc38a3 (solute carrier family 38, member 3)
- Slc6a19 (solute carrier family 6 (neurotransmitter transporter), member 19)
- Slc7a9 (solute carrier family 7 (cationic amino acid transporter, y+ system), member 9)
- Whamm (WAS protein homolog associated with actin, golgi membranes and microtubules)
